Organism: Homo sapiens
Source: Harmonizome dataset Kinase Library Serine Threonine Kinome Atlas
Set type: kinase
Association: substrate-kinase associations from high-thorughput phosphoproteomics data
Measurement: protein phosphorylation by PSPA

Genes (100):
- TRA2A (transformer 2 alpha homolog)
- VTN (vitronectin)
- PLEC (plectin)
- PLEK (pleckstrin)
- SOX9 (SRY-box transcription factor 9)
- SRSF7 (serine and arginine rich splicing factor 7)
- SRSF2 (serine and arginine rich splicing factor 2)
- NEO1 (neogenin 1)
- P2RY2 (purinergic receptor P2Y2)
- SHC1 (SHC adaptor protein 1)
- NKX3-1 (NK3 homeobox 1)
- AKAP12 (A-kinase anchoring protein 12)
- PRICKLE3 (prickle planar cell polarity protein 3)
- BTK (Bruton tyrosine kinase)
- IRS1 (insulin receptor substrate 1)
- BIRC6 (baculoviral IAP repeat containing 6)
- MRE11 (MRE11 double strand break repair nuclease)
- PLXNB1 (plexin B1)
- LBR (lamin B receptor)
- ORAI1 (ORAI calcium release-activated calcium modulator 1)
- RPP38 (ribonuclease P/MRP subunit p38)
- HEXIM1 (HEXIM P-TEFb complex subunit 1)
- VDR (vitamin D receptor)
- NCF1 (neutrophil cytosolic factor 1)
- PPP2R5A (protein phosphatase 2 regulatory subunit B'alpha)
- PTGDR2 (prostaglandin D2 receptor 2)
- SELL (selectin L)
- PELI1 (pellino E3 ubiquitin protein ligase 1)
- SF3B1 (splicing factor 3b subunit 1)
- ADD3 (adducin 3)
- ADD2 (adducin 2)
- ADD1 (adducin 1)
- STK39 (serine/threonine kinase 39)
- LDB1 (LIM domain binding 1)
- BCCIP (BRCA2 and CDKN1A interacting protein)
- PRRC2A (proline rich coiled-coil 2A)
- GATA1 (GATA binding protein 1)
- FRMD4B (FERM domain containing 4B)
- DDX3X (DEAD-box helicase 3 X-linked)
- PA2G4 (proliferation-associated 2G4)
- TACSTD2 (tumor associated calcium signal transducer 2)
- S1PR1 (sphingosine-1-phosphate receptor 1)
- CENPA (centromere protein A)
- IRAG1 (inositol 1,4,5-triphosphate receptor associated 1)
- PPM1H (protein phosphatase, Mg2+/Mn2+ dependent 1H)
- ARHGAP10 (Rho GTPase activating protein 10)
- LTF (lactotransferrin)
- CDC42BPA (CDC42 binding protein kinase alpha)
- CRYBG1 (crystallin beta-gamma domain containing 1)
- ACAP1 (ArfGAP with coiled-coil, ankyrin repeat and PH domains 1)
- KDM1A (lysine demethylase 1A)
- RASGRP3 (RAS guanyl releasing protein 3)
- PHF2 (PHD finger protein 2)
- DRD2 (dopamine receptor D2)
- CKAP2 (cytoskeleton associated protein 2)
- HNRNPK (heterogeneous nuclear ribonucleoprotein K)
- ANKRD33B (ankyrin repeat domain 33B)
- MIDEAS (mitotic deacetylase associated SANT domain protein)
- RPS6KB2 (ribosomal protein S6 kinase B2)
- PRM2 (protamine 2)
- DUOX1 (dual oxidase 1)
- CHERP (calcium homeostasis endoplasmic reticulum protein)
- DSP (desmoplakin)
- ZCCHC17 (zinc finger CCHC-type containing 17)
- FHOD1 (formin homology 2 domain containing 1)
- VPS13D (vacuolar protein sorting 13 homolog D)
- ILF3 (interleukin enhancer binding factor 3)
- NUCKS1 (nuclear casein kinase and cyclin dependent kinase substrate 1)
- PGBD3 (piggyBac transposable element derived 3)
- BLTP2 (bridge-like lipid transfer protein family member 2)
- AGAP3 (ArfGAP with GTPase domain, ankyrin repeat and PH domain 3)
- SRSF10 (serine and arginine rich splicing factor 10)
- PPHLN1 (periphilin 1)
- CDCA2 (cell division cycle associated 2)
- MAP3K11 (mitogen-activated protein kinase kinase kinase 11)
- NOP2 (NOP2 nucleolar protein)
- TWIST1 (twist family bHLH transcription factor 1)
- DGKD (diacylglycerol kinase delta)
- SPN (sialophorin)
- IL2RA (interleukin 2 receptor subunit alpha)
- CDK17 (cyclin dependent kinase 17)
- DDX20 (DEAD-box helicase 20)
- UBE2O (ubiquitin conjugating enzyme E2 O)
- LEMD2 (LEM domain nuclear envelope protein 2)
- LARP1 (La ribonucleoprotein 1, translational regulator)
- YY1 (YY1 transcription factor)
- NUMB (NUMB endocytic adaptor protein)
- KCNK12 (potassium two pore domain channel subfamily K member 12)
- RALA (RAS like proto-oncogene A)
- SRRM2 (serine/arginine repetitive matrix 2)
- COIL (coilin)
- NHERF1 (NHERF family PDZ scaffold protein 1)
- INCENP (inner centromere protein)
- NOC2L (NOC2 like nucleolar associated transcriptional repressor)
- NOP56 (NOP56 ribonucleoprotein)
- LIMK2 (LIM domain kinase 2)
- DGAT1 (diacylglycerol O-acyltransferase 1)
- KCNH2 (potassium voltage-gated channel subfamily H member 2)
- CDC25A (cell division cycle 25A)
- TACC2 (transforming acidic coiled-coil containing protein 2)

Gene list: PKCZ
protein kinase C, zeta. Protein kinase C (PKC) zeta is a member of the PKC family of serine/threonine kinases which are involved in a variety of cellular processes such as proliferation, differentiation and secretion. Unlike the classical PKC isoenzymes which are calcium-dependent, PKC zeta exhibits a kinase activity which is independent of calcium and diacylglycerol but not of phosphatidylserine. Furthermore, it is insensitive to typical PKC inhibitors and cannot be activated by phorbol ester. Unlike the classical PKC isoenzymes, it has only a single zinc finger module. These structural and biochemical properties indicate that the zeta subspecies is related to, but distinct from other isoenzymes of PKC. Alternative splicing results in multiple transcript variants encoding different isoforms. [provided by RefSeq, Jul 2008] (NCBI Entrez Gene Database, 5590)
